Organism: Homo sapiens
Source: MSigDB 2026.2.Hs, GO biological process

Members (11):
KIF5A, NETO1, MAP1A, KIF5C, KIF5B, MECP2, HSPB1, RAB27B, MAPK8IP3, DLG2, BLOC1S6

Gene list: GOBP_AXO_DENDRITIC_PROTEIN_TRANSPORT
axo-dendritic protein transport
Exact source: GO:0099640
